# cardiac right ventricle morphogenesis

Organism: Sus scrofa
Source: Gene Ontology annotations
Aspect: biological process
Evidence codes: IEA electronic annotation

The process in which the right cardiac ventricle is generated and organized.

Genes annotated directly: involved in, IEA (9):
- FOXH1 (forkhead box H1)
- GATA3 (GATA binding protein 3)
- GATA4 (GATA binding protein 4)
- HEY2 (hes related family bHLH transcription factor with YRPW motif 2)
- ISL1 (ISL LIM homeobox 1)
- JAG1 (jagged canonical Notch ligand 1)
- SEMA3C (semaphorin 3C)
- SOX4 (SRY-box transcription factor 4)
- TBX20 (T-box transcription factor 20)

Further genes annotated to more specific terms (4):
HAND1 HAND2 NKX2-5 ZFPM2

Identifier: GO:0003215
Parent terms: is a cardiac ventricle morphogenesis
Child terms with annotated genes: cardiac right ventricle formation (2); right ventricular cardiac muscle tissue morphogenesis (2)
